# negative regulation of the force of heart contraction

Organism: Rattus norvegicus
Source: Gene Ontology annotations
Aspect: biological process
Evidence codes: IEA electronic annotation; ISO sequence orthology

Any process that decreases the force of heart muscle contraction.

Genes annotated directly (1):
- Atp2b4 (ATPase plasma membrane Ca2+ transporting 4): involved in, IEA; ISO

Identifier: GO:0098736
Parent terms: is a regulation of the force of heart contraction
